Transcription factor: CSRNP1 (cysteine and serine rich nuclear protein 1)
Species: Homo sapiens
Database: ChEA3 tissue library, ovary
Content: genes co-expressed with the factor in samples of this tissue

Co-expressed genes (300):
RP11-1379J22.7, GGT2P, RP11-368M16.6, CTD-2349P21.1, RP3-521E19.3, GOLGA2P6, SLAMF6P1, RP13-36G14.3, RPL29P23, CTD-3214H19.4, RETN, GPAA1P1, ZFHX2, ATP6V1B1, KRT16, IGHVII-78-1, RP11-395L14.13, ASH2LP1, TNFSF14, IGHEP2, AC013467.1, PHF21A, CCDC97, RPS2P6, KRT8P26,
ALG1L5P, IGLVIVOR22-1, RP11-317G22.2, RP11-293K19.1, PDE6G, AC002310.11, ZFP36, ADH5P2, CHADL, OR13J1, EPHA8, PCDH19, TBC1D5, RPS11P5, MT3, TMPPE, TNFAIP3, CARD9, ARID1A, AKAP8P1, RP1-263J7.2, IMPDH1P10, FOSB, RP11-490G8.1, RBMY2FP,
ASB8, CDK13, JUNB, GADD45A, RP11-798K23.3, EGR1, NR4A1, OR52K3P, COPS7A, MT1A, CRPPA, PPP1R15A, RP11-64K10.1, CFAP119, SSX7, PCDHGB2, B4GALT7, LRRC73, RP11-108K14.8, KRT8P18, RP11-476M19.1, RP11-145O15.2, FOS, ACTG1P1, DUSP1,
EGR2, ENPP7P9, RUNX1, RP11-263K19.8, ZSWIM6, METTL13, GADD45B, IK, LARGE2, SOCS3, KLF6, RBP1, JUN, CTD-2192J16.24, DUSP2, FOXJ3, EGR3, CACNA1F, NAA38, NPEPL1, ATP5PBP7, RP11-395L14.17, UBL4B, BTG2, CTD-2302E22.5,
ZDHHC1, CCS, BCL3, ZFP92, RGS2, ACTR1B, AC018738.2, CD177P1, HNRNPA1P10, KSR1, SYN1, ATF3, GPC1, SLCO2A1, STXBP2, ZNF275, SLC7A8, MTND4P29, RP1-229K20.5, RP11-190G13.4, RP11-727F15.14, CSDC2, LDLR, OR7E115P, C11orf96,
GK, KCNQ1, KLF4, LY6G5C, STAG3L2, B3GALT4, RP11-346J10.2, NFKBIA, SERPINH1P1, ARAF, CTD-2207O23.3, FFAR3, OR7E55P, C3orf36, KRT8P21, LETM1, CLUHP6, NR4A2, EIF4EBP3, BICD1P1, RP11-326E7.1, BIN2P2, RP11-603B24.2, WDR13, RAB4B-EGLN2,
KCNQ3, RPL21P6, WHR1, PTGS2, NACAD, TRIB1, PEX11G, CD99, AF277315.13, CYB5D2, ZKSCAN4, ZNF710, PTDSS2, ENTPD6, CCNL1, TLR2, MOB3A, ALOX5, MUC20, AGTRAP, OR3A1, DDA1, SUN2, DUX4L27, MUC1,
AC002056.3, NPTX2, SFRP5, LRRC8A, ORC6, ATP6V0CP3, VWA2, KRT17, PTGES, NFIL3, LAMB2, CEBPD, OBP2A, AKAP17A, SGK1, EIF1B, SLC4A11, RAI2, PNPLA6, C1QTNF1, FRMD8, TRAV19, HPCAL4, RP5-1057J7.1, AREG,
FBXW9, TNFRSF14, ST3GAL4, TRAV31, ITGA7, FHIP1B, MYADM, HCAR3, GARIN4, GJA9, SRF, ABHD8, RRP9, NAV1, PGA5, AC007395.4, FMNL1, TMCO6, CCER2, HSPA1L, HCAR2, PORCN, MLLT6, LAMTOR4, RALGDS,
LINC03040, EBP, IZUMO4, MYOD1, AC016700.4, THEM7P, COL15A1, AC107983.4, PSMD4P1, NEURL1B, MYD88, UVSSA, RP11-104H15.12, TREM1, RP11-632C17__A.1, RP5-877J2.1, TCAF1P1, GRAMD1A, RPL29P7, PLP1, BHLHE40, ACE, NDUFV1, RP5-1115A15.2, RP11-289K10.1,
RPL7P19, RAB20, SLC9A1, TNFSF11, KRTAP12-2, OTUD1, CCL2, TSC22D2, BTF3P7, RPL13P6, INSR, UCN, GLB1, EOLA2, NPY2R, KCNT1, DNALI1, ELL, CASP9, PPP1R15B, NFYC, NR5A2, MYL6P2, RP11-404O13.4, ING1,
WIPF3, RAB5CP2, CTLA4, AOC3, CTD-2574D22.6, ACAN, ZNF784, TUBG1P, CCDC182, TYK2, PLA2G4A, RP5-854E16.2, BECN2, BUB1B-PAK6, DIP2C, TMEM229B, SYS1-DBNDD2, TULP2, CEACAMP3, SLC6A6, KLF10, ALDH3B1, RHOXF1P1, TMEM120A, MTLN
